Organism: Xenopus tropicalis
Source: Gene Ontology annotations
Aspect: biological process
Evidence codes: IBA biological aspect of ancestor

Genes annotated directly (2):
- arhgap32 (Rho GTPase activating protein 32): involved in, IBA
- arhgap33 (Rho GTPase activating protein 33): involved in, IBA

GO term: regulation of postsynapse assembly
Any process that modulates the frequency, rate or extent of postsynapse assembly, the aggregation, arrangement and bonding together of a set of components to form a postsynapse.
Identifier: GO:0150052
Parent terms: is a regulation of synapse assembly; is a regulation of postsynapse organization
Regulates: regulates postsynapse assembly
